# abnormal strial intermediate cell morphology

Organism: Mus musculus
Source: Mouse Genome Informatics, Mammalian Phenotype annotations of single-gene genotypes

any structural anomaly in the melanocytes known to migrate from the neural crest during ontogeny to become located between the epithelial marginal cell layer and the mesodermal basal cell layer within the intrastrial space; the predominant cellular component of the electrogenic machinery that generates an endocochlear potential (80-100 mV)

Genes whose perturbation gives this phenotype (7):
- Fas (Fas cell surface death receptor): Fas<lpr>/Fas<lpr> PMID:1416659
- Hgf (hepatocyte growth factor): Hgf<tm1Tbf>/Hgf<tm1Tbf> PMID:32152201; Hgf<tm1.1Tbf>/Hgf<tm1.1Tbf> PMID:32152201
- Ndp (Norrie disease (pseudoglioma) (human)): Ndp<tm1Wbrg>/Y PMID:12040033
- Pou1f1 (POU domain, class 1, transcription factor 1): Pou1f1<dw>/Pou1f1<dw> PMID:19176829
- S1pr2 (sphingosine-1-phosphate receptor 2): S1pr2<tm1Rlp>/S1pr2<tm1Rlp> PMID:17284444
- Slc26a4 (solute carrier family 26, member 4): Slc26a4<tm1Egr>/Slc26a4<tm1Egr> PMID:14690057
- Tyrp1 (tyrosinase-related protein 1): Tyrp1<B-lt>/Tyrp1<B-lt> PMID:8248019

Further genes annotated to more specific terms (3):
Ednrb Kit Mitf

Identifier: MP:0004367
Parent terms: is a abnormal stria vascularis morphology; is a abnormal melanocyte morphology; is a abnormal otic pigmentation
Child terms with annotated genes: absent strial intermediate cells (3)
